Organism: Drosophila melanogaster
Source: Gene Ontology annotations
Aspect: biological process
Evidence codes: IEA electronic annotation

Genes annotated directly (1):
- Sesn (Sestrin): involved in, IEA

Further genes annotated to more specific terms (1):
- Vdup1 (Vitamin D[[3]] up-regulated protein 1)

GO term: regulation of response to reactive oxygen species
Any process that modulates the frequency, rate or extent of response to reactive oxygen species.
Identifier: GO:1901031
Synonyms: regulation of response to active oxygen species; regulation of response to AOS; regulation of response to reactive oxidative species; regulation of response to reactive oxygen intermediate; regulation of response to ROI; regulation of response to ROS
Parent terms: is a regulation of response to oxidative stress
Regulates: regulates response to reactive oxygen species
Child terms with annotated genes: negative regulation of response to reactive oxygen species (1); regulation of removal of superoxide radicals (1)
